Curated Gene Ontology annotations of one organism
Evidence codes: ISS sequence or structural similarity

cytoskeleton (cellular component, GO:0005856)
- A6BLX0 (Actin): located in, ISS

dense body (cellular component, GO:0097433)
- A6BLX0: located in, ISS

focal adhesion (cellular component, GO:0005925)
- A6BLX0: located in, ISS

plasma membrane (cellular component, GO:0005886)
- A6BLX0: located in, ISS

Organism: Sillago japonica
